Gene set: PXN-AS1
Species: Homo sapiens
Database: Enrichr library lncHUB lncRNA Co-Expression
Set type: genes whose expression correlates most with the named gene across public RNA-seq samples
Resource: https://amp.pharm.mssm.edu/lnchub/

Genes (100):
ARPC1B, RHOC, BMP1, C10orf55, TNFRSF1A, TUBB6, EXOSC7, TSPAN4, LAMC2, TRADD, SNAI2, CLMB, EHD4, NR1H2, RAB35, LAMB3, TPD52L2, RNH1, PSMD9, CD248, ITGA3, SLC8B1, SFXN3, PLAU, PKM,
CAV1, SLC16A3, CD276, AGTRAP, SLC39A13, SH3BGRL3, RNF10, STX4, VASP, PLK3, DNASE1L1, USB1, LMNA, CD63, PLSCR3, BRMS1, P4HA2, TNFRSF10B, CCDC9, ABCB9, MARVELD1, SLC61A1, RHBDF1, TAX1BP3, SLC20A1,
C8orf58, PI4K2A, BIN3, FOSL1, SNX21, RRAS, EMP3, MRPL17, CAVIN3, ADPRS, MAD1L1, PPP1R18, PLIN3, EFNB1, MED15, TMEM256-PLSCR3, RIN1, FSTL3, IKBIP, ARL6IP4, PLEK2, UBXN11, ARFRP1, ARSI, S100A10,
EHD2, METRNL, KIFC3, TRIP10, TNIP2, MUL1, LYPLA2, C11orf91, PLA2G15, PHLDA3, P2RX5-TAX1BP3, UPP1, PXN, RPS6KA4, CAVIN1, FHOD1, CC2D1B, CDC42EP2, BAX, MICA, VEGFC, ANKLE2, DDX54, FADS3, LGALS1
